Organism: Schizosaccharomyces pombe
Source: Gene Ontology annotations
Aspect: molecular function
Evidence codes: IBA biological aspect of ancestor; IEA electronic annotation; ISS sequence or structural similarity

Genes annotated directly (1):
- naa40: enables, IEA; ISS; IBA

GO term: histone H2A acetyltransferase activity
Catalysis of the reaction: acetyl-CoA + histone H2A L-lysine = CoA + histone H2A N6-acetyl-L-lysine.
Identifier: GO:0043998
Synonyms: H2A histone acetylase activity; H2A histone acetyltransferase activity; H2A histone lysine N-acetyltransferase activity
Parent terms: is a histone acetyltransferase activity
